Organism: Mus musculus
Source: miEAA, miRTarBase mature

microRNAs (10):
- mmu-miR-1b-5p
- mmu-miR-329-3p
- mmu-miR-362-3p
- mmu-miR-466b-3p
- mmu-miR-466c-3p
- mmu-miR-466f-3p
- mmu-miR-466i-3p
- mmu-miR-466m-3p
- mmu-miR-466o-3p
- mmu-miR-466p-3p

microRNA set: Zscan4d
